# UFM1 ligase activity

Organism: Macaca mulatta
Source: Gene Ontology annotations
Aspect: molecular function
Evidence codes: IEA electronic annotation

Catalysis of the transfer of UFM1 to a substrate protein via the reaction X-UFM1 + S = X + S-UFM1, where X is either an E2 or E3 enzyme, the X-UFM1 linkage is a thioester bond, and the S-UFM1 linkage is an isopeptide bond between the C-terminal amino acid of UFM1 and the epsilon-amino group of lysine residues in the substrate.

Genes annotated directly (1):
- UFL1 (UFM1 specific ligase 1): enables, IEA

Identifier: GO:0061666
Parent terms: is a ubiquitin-like protein ligase activity; is a UFM1 transferase activity
